Structure: spermatocyte cyst
Species: Drosophila melanogaster
Database: Alliance of Genome Resources curated wild-type expression
Description: A male germline cyst containing 2 cyst cells surrounding 16-32 spermatocytes.
Identifier: FBbt:00005258
Parent terms: is a male germline cyst
Child terms with annotated genes: spermatocyte (223); primary spermatocyte cyst (107); secondary spermatocyte cyst (21)

Genes expressed here (1):
- Gld2 (GLD2 poly(A) polymerase): (adult stage, immunohistochemistry) PMID:21427144

Further genes annotated to more specific terms (225):
achi, Actbeta, ACXA, ACXB, ACXC, Ada3, Adgf-A2, alpha-Spec, alphaCOP, aly, Aos1, AP-1gamma, aub, aust, bam, bb8, BigH1, blanks, bol, boly, bond, brat, Bub3, c-cup, cdi,
Cep164, Cep290, Cep89, CG11700, CG12104, CG12498, CG13917, CG15278, CG1690, CG17821, CG3330, CG33309, CG3927, CG4480, CG8349, chif, cid, cnn, Cog7, coil, cola, comr, CycA, CycB, d-cup,
dany, DCP1, DCTN2-p50, Dgkepsilon, Dhod, djl, Dnaaf3, Dnaaf4, Dnaaf6, Dp, E(z), eIF4E1, eIF4E3, eIF4E5, eIF4G1, eIF4G2, eRF3, f-cup, Fas3, fest, Fmr1, Fs, Fuca, fws, fzo,
fzr, fzr2, G9a, gammaCOP, gdl, Gga, glob2, glob3, h-cup, hale, heph, HipHop, Hipk, His3, His3.3A, His3.3B, Hml, hmw, Hrb98DE, Hsp26, Hsp60C, hubl, I-2, ifc, janB,
kmg, knon, larp, lola, lva, lwr, m-cup, Marf, mars, MBD-like, mbl, Mcr, me31B, MED20, mia, ms(2)29F, Mst36Fa, Mst36Fb, Mst77F, Mzt1, neb, Nep4, nonA, nuf, Nup154,
oaf, orb, orb2, ord, p-cup, path, Pc, pcm, Pglym87, ph-d, ph-p, PpY-55A, Prosalpha3, Prosalpha6, ProtA, ProtB, Prtl99C, ps, Psa, r-cup, Rab11, RacGAP84C, Rbf, Rbp4, Rcd-1r,
robl62A, rod, rpk, Rtf1, s-cup, sa, Saf-B, salto, sau, sbb, Sce, schuy, shi, shv, sktl, sm, SMC1, Smn, solo, soti, sowi, spag4, spaw, spd-2, sqd,
Ste12DOR, stil, Sumo, sunz, swif, t-cup, Taf1, Taf9, Tbp, tbrd-1, tbrd-2, tbrd-3, tHMG1, tHMG2, tomb, tomboy20, tomboy40, topi, tplus3a, tplus3b, Trf, Trf2, trsn, Trx2, TrxT,
twe, twy, Uba2, Ubi-p63E, Uch, Ulp1, uri, Usf, vas, vib, vis, w-cup, wa-cup, Wdr92, whip, wuc, yemG3b, yemG3c, yemG4, yemG9.5, yin, yuri, ZAP3, zpg, Zw10
